RPS6KA2 (Homo sapiens): relations recorded in MSigDB transcription factor motif sets

RPS6KA2 has its expression controlled by ESRRA; ZBTB14.